# schizophrenia

Organism: Mus musculus
Source: Rat Genome Database disease ontology annotations
Evidence codes: IAGP association of genotype and phenotype; IDA direct assay; IEA electronic annotation; IEP expression pattern; IGI genetic interaction; IMP mutant phenotype; ISO sequence orthology

A psychotic disorder that is characterized by a disintegration of thought processes and of emotional responsiveness.

Genes annotated directly (310):
- A1bg: ISO from CTD PMID:25821032
- Abca13: ISO from ClinVar PMID:25741868
- Ace: ISO PMID:26296754
- Acot6: ISO from CTD PMID:21822266
- Actr3: ISO PMID:16491132; ISO PMID:23942359
- Adamts3: ISO from CTD PMID:21822266
- Adcy7 (adenylate cyclase 7): ISO from CTD PMID:21822266
- Adgrf4: ISO from CTD PMID:21822266
- Afg2a: ISO from CTD PMID:21822266
- Ager: susceptibility, ISO PMID:22146151
- Ahi1: ISO from CTD PMID:20371615
- Akap11: ISO from CTD PMID:35410376
- Akt1 (Akt serine/threonine kinase 1): IAGP from MouseDO; ISO from CTD PMID:14745448; ISO PMID:14745448; 4 more
- Als2cl: ISO from CTD PMID:21743468
- Amigo1: IMP PMID:26240432
- Ank3: ISO PMID:21893642 | susceptibility, ISO PMID:21893642
- Apoa4: ISO PMID:12836058; ISO from CTD PMID:25821032
- Apoe: IEA from GAD PMID:15118671; ISO from CTD PMID:18583979
- Arhgap18: ISO PMID:19065146
- Arpc1a (actin related protein 2/3 complex, subunit 1A): ISO PMID:15098003
- Arpc1b: ISO PMID:15098003
- As3mt: ISO from CTD PMID:27158905
- Ash2l: ISO PMID:23932495
- Atf2: ISO PMID:10891039
- Atn1: ISO PMID:9184318
- Atp5f1c: ISO PMID:30142370
- Avp: ISO from CTD PMID:3567260 | susceptibility, ISO PMID:21899794
- B3gat2 (beta-1,3-glucuronyltransferase 2): susceptibility, ISO PMID:20950796
- Bche: ISO PMID:22123563
- Bcl11a: ISO PMID:25938782
- Bdnf (brain derived neurotrophic factor): ISO from CTD PMID:12951204; ISO from GAD PMID:15118671
- Becn1 (beclin 1, autophagy related): ISO PMID:24365867
- Borcs7: ISO from CTD PMID:27158905
- Brd1: susceptibility, ISO PMID:16924267
- Btg1: ISO from CTD PMID:16223876
- Cabp1: ISO PMID:17719205
- Cacna1i: ISO PMID:28725167; ISO PMID:29308060
- Caly: ISO PMID:12622665; ISO PMID:16786528
- Camk2b: IGI PMID:20336626; ISO from CTD PMID:11042361
- Casp4: ISO from CTD PMID:21743468
- Cblif (cobalamin binding intrinsic factor): ISO from CTD PMID:21822266
- Ccdc137: ISO from CTD PMID:21743468
- Ccl2: ISO from CTD PMID:18486454
- Celf2 (CUGBP, Elav-like family member 2): ISO from CTD PMID:21822266
- Cfap65: ISO from CTD PMID:21822266
- Chd3: ISO from ClinVar PMID:22495309
- Chd4: ISO from CTD PMID:21743468
- Chi3l1: ISO from CTD; ISO from ClinVar PMID:25741868 | susceptibility, ISO from OMIM
- Chl1: ISO from CTD PMID:11986985; ISO PMID:11986985
- Chrm2: ISO PMID:20691427
- Chrna7: IAGP from MouseDO; ISO PMID:9012828
- Cldn5: ISO PMID:15363474
- Cnp: ISO PMID:16389193 | susceptibility, ISO PMID:16891421
- Cnr1: ISO from CTD PMID:21513772 | susceptibility, ISO PMID:11803524; ISO PMID:15613777 | treatment, ISO PMID:19854030
- Cntn6: ISO from ClinVar PMID:21681106
- Cntnap2: ISO from ClinVar; ISO from CTD PMID:20157312 | susceptibility, ISO PMID:23123147
- Col3a1: ISO from CTD PMID:21822266
- Comt: ISO from ClinVar PMID:10395222; ISO PMID:12402217; ISO from CTD PMID:16234811; 1 more | susceptibility, ISO PMID:19881467 | treatment, ISO PMID:26255563
- Cp (ceruloplasmin): ISO from CTD PMID:16842975
- Cplx1: ISO from CTD PMID:14708030
- Cplx2: IAGP from MouseDO; ISO from CTD PMID:11483314
- Creb1: ISO PMID:10891039
- Csmd1 (CUB and Sushi multiple domains 1): IAGP from MouseDO; ISO from ClinVar PMID:21681106
- Ctnnd2: ISO from ClinVar PMID:21681106 | susceptibility, ISO PMID:24256404
- Cyfip1: ISO PMID:20298200
- Dao: ISO from CTD PMID:18583979 | susceptibility, ISO PMID:14966479
- Ddhd2: ISO from CTD PMID:33462483
- Dgcr2: ISO from CTD PMID:21822266
- Disc1: IAGP from MouseDO; ISO PMID:10814723; ISO PMID:15657124; 3 more | susceptibility, ISO PMID:15386212
- Dixdc1: ISO from CTD PMID:27752079
- Dlg1: ISO from CTD PMID:12421351
- Dlg2: ISO from ClinVar PMID:21681106
- Dmd: ISO from ClinVar PMID:21681106
- Dnmt1: IDA PMID:22564440; ISO PMID:17264840
- Dnmt3b: susceptibility, ISO PMID:19576953
- Dpp10 (dipeptidylpeptidase 10): ISO from ClinVar PMID:21681106
- Dpp6: ISO from ClinVar PMID:21681106
- Dpyd: ISO from CTD PMID:21822266
- Drd1 (dopamine receptor D1): ISO from CTD PMID:18583979
- Drd2: ISO from CTD PMID:10831489; ISO PMID:20067857; ISO PMID:20813060
- Drd3: ISO from OMIM; ISO from CTD PMID:10523822; ISO from ClinVar PMID:12524541 | susceptibility, ISO PMID:1362221
- Drd4: ISO from CTD PMID:18583979; ISO PMID:8413587
- Dtnbp1: IAGP from MouseDO; ISO PMID:12474144; ISO PMID:15345706; 1 more
- Edem2: ISO from CTD PMID:21822266
- Egf: ISO PMID:12192610
- Egfr: ISO PMID:12192610
- Eif5: ISO from CTD PMID:21743468
- Elk1: ISO PMID:10891039
- Ephx2: ISO from CTD PMID:30890645
- Erbb4 (erb-b2 receptor tyrosine kinase 4): ISO from ClinVar; ISO PMID:20467458
- Esam: ISO from CTD PMID:21822266
- F2: ISO from CTD PMID:25821032
- Fam3d: ISO from CTD PMID:21822266
- Fastkd5: ISO from CTD PMID:21822266
- Fez1: ISO PMID:16510495
- Fgf1: ISO PMID:17893707
- Fgfr1: ISO from CTD PMID:16861106
- Fhit: ISO from ClinVar PMID:21681106
- Foxp1: ISO PMID:26460480
- Foxp2: ISO PMID:16538183; ISO PMID:22404659
- Frmpd4: ISO PMID:25778620
- Fyn: ISO PMID:12670706
- Fzd3: ISO PMID:14642436; ISO PMID:15274031
- Gabra6 (gamma-aminobutyric acid type A receptor subunit alpha 6): ISO from CTD PMID:18923069
- Gabrb2: ISO from CTD PMID:18583979; ISO from ClinVar PMID:25741868
- Gabrd: ISO from CTD PMID:18923069
- Gad1: ISO from CTD PMID:15560956; ISO PMID:18534564; ISO PMID:21250934 | onset, ISO PMID:17942719
- Gad2: ISO from CTD PMID:15560956; ISO PMID:21250934
- Gc: ISO from CTD PMID:25821032
- Glul: ISO PMID:18562176
- Got2: ISO PMID:23942359
- Gpr153: ISO from CTD PMID:21822266
- Gria4: susceptibility, ISO PMID:12497607
- Grid2: ISO from ClinVar PMID:21681106
- Grik2 (glutamate receptor, ionotropic, kainate 2 (beta 2)): ISO from CTD PMID:18923069
- Grik5: ISO from CTD PMID:18923069
- Grin2a: ISO PMID:17011703; ISO PMID:18534564
- Grin2b: ISO PMID:16549338; ISO PMID:17224684; ISO from CTD PMID:18583979; 1 more
- Grin2d: ISO from CTD PMID:19856012; ISO PMID:19856012
- Grm2: ISO from CTD PMID:18923069; ISO PMID:28265857
- Grm3: ISO from CTD PMID:18256595
- Grm5: IAGP from MouseDO; ISO PMID:25778620; ISO PMID:26048293
- Grm8: ISO PMID:15211621
- Gsk3a: ISO from CTD PMID:16223876
- Gsk3b: ISO PMID:12644246; ISO from CTD PMID:14745448; ISO PMID:14745448; 2 more
- Gstm1: susceptibility, ISO PMID:11181039; ISO PMID:15318028
- H2-Eb1: ISO from CTD PMID:16223876
- Haao: ISO PMID:21036897
- Hecw2: ISO from ClinVar PMID:21681106
- Hint1: ISO from CTD PMID:17203012
- Hnrnpa3: ISO from CTD PMID:16223876
- Hp: ISO from CTD PMID:18583979
- Hps4: susceptibility, ISO PMID:23563589
- Hrh1: ISO from CTD PMID:1912125
- Hspa1a (heat shock protein family A (Hsp70) member 1A): ISO PMID:18299791
- Hspa1b: ISO PMID:18299791
- Hspa1l: ISO PMID:18299791
- Htr2a: IEA from GAD PMID:15118671; ISO from CTD PMID:14708030; ISO PMID:23291154; 1 more | susceptibility, ISO from OMIM
- Htr2c: ISO PMID:8742444 | treatment, ISO PMID:8742444
- Htr6: ISO from CTD PMID:12165372
- Htr7: ISO from CTD PMID:12165372
- Il10: ISO PMID:11922883
- Il1b (interleukin 1 beta): ISO from CTD PMID:18583979
- Il2ra: ISO from CTD PMID:8067274
- Il6: ISO from CTD PMID:8067274
- Il6ra: ISO from CTD PMID:8067274
- Impa2: ISO PMID:11317223
- Inpp5a: ISO from CTD PMID:21822266
- Itga8: treatment, ISO PMID:23153507
- Kcnb1: ISO from CTD PMID:26240432
- Kcnn3 (potassium intermediate/small conductance calcium-activated channel, subfamily N, member 3): ISO PMID:9672903 | onset, ISO PMID:12007452
- Kdm1a: ISO PMID:23932495
- Kdm2b: ISO from CTD PMID:21743468
- Kdm5c: ISO PMID:23932495
- Kdr: ISO from CTD PMID:21647420
- Kif5c: ISO PMID:24581549
- Klf12: ISO from CTD PMID:21822266
- Kmo: ISO PMID:21036897 | treatment, ISO PMID:29030243
- Kpna1: ISO from CTD PMID:21743468
- L1cam: susceptibility, ISO PMID:11425011
- Lama1: ISO from CTD PMID:21743468
- Lama2: ISO from CTD PMID:21822266
- Lpp: ISO from ClinVar PMID:21681106
- Lrp1: ISO from CTD PMID:21743468
- Lrp8: ISO PMID:22419519
- Lrsam1: ISO from ClinVar PMID:25741868
- Macrod2: ISO from ClinVar PMID:21681106
- Magi2: IAGP from MouseDO; ISO from ClinVar; ISO from CTD PMID:25653350
- Maob: ISO from CTD PMID:20479760
- Map2: ISO PMID:20092829
- Mapk3: ISO PMID:25048004
- Mbd2: susceptibility, ISO PMID:24849540
- Mbd5: ISO from ClinVar PMID:21681106
- Mbnl1: ISO PMID:17464717
- Mbp: ISO PMID:22750584
- Mc4r (melanocortin 4 receptor): ISO from ClinVar PMID:10199800
- Mecp2: ISO from ClinVar PMID:28492532
- Med15: ISO PMID:12497610
- Met: ISO from CTD PMID:20080979
- Mir137: ISO from CTD PMID:21926974
- Mir30e: ISO PMID:20347265
- Msra: ISO from ClinVar PMID:21681106
- mt-Nd4: ISO from CTD PMID:14623372; ISO PMID:14623372; ISO PMID:16538224
- Mthfr: ISO from OMIM; ISO from ClinVar PMID:15048559; ISO from CTD PMID:16641680 | susceptibility, ISO PMID:16172608
- Mtor: ISO from CTD PMID:21822266 | treatment, ISO PMID:23027611
- Ncam1: ISO PMID:30664618
- Ncdn: ISO PMID:25778620; ISO PMID:26048293
- Ncstn: IAGP from MouseDO; IMP PMID:27008863; ISO PMID:21364883; 1 more
- Ndel1: ISO PMID:16510495
- Ndufv2: ISO from CTD PMID:19135101
- Ngf: ISO PMID:14870957
- Nkapl: ISO from CTD PMID:22037552
- Nos1: ISO from CTD PMID:18923069; ISO PMID:20802999
- Notch4: ISO PMID:14732589; ISO PMID:16894623 | susceptibility, ISO PMID:14732589
- Npas3: ISO from ClinVar PMID:21681106
- Nprl2: ISO from CTD PMID:21822266
- Nr3c1: ISO from CTD PMID:14708030
- Nrg1: IAGP from MouseDO; IMP PMID:28981869; ISO from CTD PMID:12145742; 1 more
- Nrg3: IAGP from MouseDO; ISO from CTD PMID:20713722
- Nrgn: ISO from CTD PMID:17140601
- Nrip1: ISO from CTD PMID:21743468
- Nrxn1: IAGP from MouseDO; ISO from CTD PMID:20157312; ISO from ClinVar PMID:21681106
- Ntf3: ISO from CTD PMID:18572319
- Ntng1: ISO from CTD PMID:17507910
- Ntng2: ISO from CTD PMID:17507910
- Ntrk1: ISO from CTD PMID:14708030 | susceptibility, ISO PMID:21317683
- Ntrk2: ISO PMID:21223646
- Ntsr1: ISO; ISO from CTD PMID:20659557
- Opa1: ISO PMID:21397211
- Oprm1: susceptibility, ISO PMID:37659266
- Or4c10: ISO from CTD PMID:21822266
- Oxtr: ISO from CTD PMID:20196918 | ameliorates, IEP PMID:30218618
- Pafah1b1: ISO PMID:16510495
- Pag1 (phosphoprotein associated with glycosphingolipid microdomains 1): ISO from CTD PMID:21822266
- Paics: ISO PMID:19850283
- Pak1: ISO PMID:22458949
- Pak2: ISO from CTD PMID:20691406
- Pard3b: ISO from ClinVar PMID:21681106
- Pcdh15: ISO from ClinVar PMID:21681106
- Pcm1: ISO from CTD PMID:19048012
- Pde11a: ISO from ClinVar PMID:21681106
- Pde4b: ISO from CTD PMID:16293762
- Pgbd1: ISO from CTD PMID:22037552
- Phb1: ISO from CTD PMID:18504422
- Pik3cb: ISO from CTD PMID:21743468
- Pik3cd (phosphatidylinositol-4,5-bisphosphate 3-kinase catalytic subunit delta): ameliorates, ISO PMID:22689948 | susceptibility, ISO PMID:22689948
- Pitpnm1: ISO from CTD PMID:21822266
- Plcb1: IAGP from MouseDO; ISO from CTD PMID:17667964
- Plcl2: ISO from CTD PMID:21822266
- Pllp: ISO PMID:15334603
- Plxna2: ISO from CTD PMID:18583979
- Pml (promyelocytic leukemia): ISO from CTD PMID:21822266
- Pnpo: ISO from ClinVar PMID:17216302
- Ppargc1a (peroxisome proliferative activated receptor, gamma, coactivator 1 alpha): IDA PMID:23348010
- Ppp1r1b: ISO PMID:22820052; ISO PMID:23295814
- Ppp1r9b: ISO PMID:15465982
- Ppp3ca: ISO PMID:15820226
- Ppp3cb (protein phosphatase 3, catalytic subunit, beta isoform): ISO PMID:15820226; ISO PMID:29214423
- Ppp3cc: ISO PMID:12851458; ISO PMID:15820226
- Prkn: ISO from ClinVar PMID:21681106
- Prodh: ISO from CTD PMID:16234811
- Ptgs2: ISO PMID:17881518
- Ptprm: ISO from ClinVar PMID:21681106
- Ptprt: ISO from ClinVar PMID:21681106
- Pvalb: ISO from CTD PMID:14708030
- Rb1cc1: ISO from CTD PMID:21822266
- Rbfox1 (RNA binding protein, fox-1 homolog (C. elegans) 1): ISO from ClinVar PMID:21681106
- Reln: IAGP from MouseDO; ISO from CTD PMID:11126396; ISO PMID:11126396
- Rgs12: ISO from CTD PMID:21822266
- Rgs9: ISO from CTD PMID:17318883
- Rhox10: ISO from ClinVar PMID:21681106
- Rps6ka3: ISO from ClinVar PMID:25741868
- Rtn4: ISO from CTD PMID:20071518
- Rtn4r: ISO from CTD; ISO from ClinVar PMID:15532024 | susceptibility, ISO from OMIM
- S100b: ISO PMID:19539717 | susceptibility, ISO PMID:15670788
- Sap30bp: ISO from CTD PMID:21822266
- Sbno1: ISO from CTD PMID:21743468
- Scn4a: ISO from ClinVar PMID:1310898
- Sdf4 (stromal cell derived factor 4): ISO from CTD PMID:21743468
- Selenbp1: ISO from CTD PMID:16223876
- Setd1a: IAGP from MouseDO; ISO from ClinVar PMID:26974950
- Setdb1: ISO PMID:23815974
- Shank3: IAGP from MouseDO; ISO from CTD
- Slc18a1 (solute carrier family 18 (vesicular monoamine), member 1): ISO PMID:18451639
- Slc1a1: ISO from CTD
- Slc25a27: susceptibility, ISO PMID:17066476
- Slc26a7: ISO from CTD PMID:21822266
- Slc26a8: ISO from CTD PMID:21822266
- Slc6a1 (solute carrier family 6 (neurotransmitter transporter, GABA), member 1): IAGP from MouseDO; ISO from CTD PMID:18923069; ISO from ClinVar PMID:28492532
- Slc6a3: IAGP from MouseDO; ISO from CTD PMID:16762269; ISO from ClinVar PMID:25741868
- Slc6a4: ISO from CTD PMID:18583979
- Snca: ISO PMID:19198857
- Sp4: IAGP from MouseDO; ISO from CTD PMID:19401786
- Spg11: ISO from ClinVar PMID:19194956
- Srsf1: ISO from CTD PMID:16223876
- Syn2: ISO from CTD; ISO from ClinVar PMID:25741868 | susceptibility, ISO from OMIM
- Syngr1 (synaptogyrin 1): ISO from ClinVar PMID:25741868
- Syp: ISO from CTD PMID:11483314
- Tac1: ISO from CTD PMID:15845098
- Taf13: ISO from ClinVar PMID:21681106
- Tamalin (trafficking regulator and scaffold protein tamalin): ISO PMID:25778620; ISO PMID:26048293
- Tap1: ISO PMID:19217216
- Tbp (TATA box binding protein): ISO PMID:16054804
- Tcf4: IAGP from MouseDO; ISO from ClinVar
- Tekt5: ISO from CTD PMID:21822266
- Th: ISO from ClinVar PMID:20301610
- Thbs1: ISO from CTD PMID:21822266
- Tmlhe: ISO from ClinVar PMID:21681106
- Tnf: ISO PMID:15927374; ISO from CTD PMID:16478754
- Tnfrsf11b: ISO PMID:20861651
- Tph1: ISO PMID:15211625; ISO from CTD PMID:18583979
- Trak1 (trafficking protein, kinesin binding 1): ISO from CTD PMID:21822266
- Trappc9: ISO from ClinVar PMID:21681106
- Trp53: ISO from CTD PMID:18583979
- Trpv3: ISO PMID:21970977
- Trrap: ISO from CTD PMID:21822266
- Tspan18: ISO from CTD PMID:22037552
- Ufd1: ISO PMID:11496370
- Ugt1a2: ISO from CTD PMID:21822266
- Ulk4: ISO from ClinVar PMID:21681106
- Vipr2: ISO from CTD PMID:21285140; ISO from ClinVar PMID:21681106
- Vps13b: ISO from ClinVar PMID:21681106
- Vps35: ISO from CTD PMID:21822266
- Vps39: ISO from CTD PMID:23042115
- Vwf: ISO PMID:19839997
- Wdr11: ISO from CTD PMID:21822266
- Ywhah: IEA from GAD PMID:15118671
- Zfp804a: IAGP from MouseDO; ISO from CTD PMID:18677311; ISO from ClinVar PMID:21681106
- Zfp84: ISO from CTD PMID:21743468
- Zkscan4: ISO from CTD PMID:22037552

Genes annotated directly: IAGP from MouseDO (26):
Avpr1a, Bace1, Chst3, Ctsc, Gnas, Grin1, Hivep2, Kif3b, Lrrtm1, Map2k7, Map6, Mdk, Nlgn2, Nr4a2, Pdgfrb, Ppara, Ppm1g, Ppp3r1, Snap25, Srgap3, Srr, Syngap1, Taar1, Ywhaz, Zfp521,
Zic2

Genes annotated directly: ISO from ClinVar (66):
Rbpj, Ash1l, Mmp20, Kit, Ctnna1, Kank1, Il1rapl1, Scg3, Jam3, Gss, Slc2a9, Tanc2, Glb1, Spef2, Piezo2, Gabrb3, Rasgrp1, Fbp1, Pacs1, Fars2, Dnah9, Kcnt1, Opcml, Wwox, Ndufa10,
Smoc2, Hnrnpu, Arsb, Prkg1, Dnaaf5, Kif5a, Frem2, Slc9a3, Nbas, Rsrc1, Grxcr1, Myo1e, Crb1, Dym, Phactr1, Atrx, Dhcr24, Gphn, Pnpt1, Wars1, Scnn1b, Pign, Gpd1l, Chn2, Dysf,
Gabra5, Pdss1, Zmynd11, Lrba, Atxn1, Exoc6b, Lmx1a, Prlr, Pten, Sh3tc2, Scaper, Gys2, Kmt5b, Nfib, Clcn4, Bbs9

Shown not to apply (10):
- Grik1 (glutamate receptor, ionotropic, kainate 1): no association, ISO PMID:11702055
- Cnp : no association, ISO PMID:17306456
- Brd1 : no association, ISO PMID:19908236
- Ncstn : no association, ISO PMID:21364883; ISO PMID:27008863
- Notch4 : no association, ISO PMID:15211628
- Gad1 : no association, ISO PMID:17303389
- Foxp2 : no association, ISO PMID:22404659
- Hnmt (histamine N-methyltransferase): no association, ISO PMID:10898922
- Fzd3 : no association, ISO PMID:15657645
- Drd3 : no association, ISO PMID:8225313

Further genes annotated to more specific terms (3):
Dpysl2, Pax6, Rbm12

Identifier: DOID:5419
Synonyms: dementia praecox; schizophrenia-1; schizophrenias; SCHIZOPHRENIA SUSCEPTIBILITY LOCUS, CHROMOSOME 1p-RELATED; schizophrenia with or without an affective disorder; schizophrenic disorder
Parent terms: is a psychotic disorder
Child terms with annotated genes: schizophrenia 4 (1); schizophrenia 6 (1); schizophrenia 9 (1); schizophrenia 15 (1); schizophrenia 18 (1); schizophrenia 19 (1); paranoid schizophrenia (4); Catatonic Schizophrenia (1); schizophrenia 17 (1)
